# TG(24:1(15Z)/20:4(5Z,8Z,11Z,14Z)/22:6(4Z,7Z,10Z,13Z,16Z,19Z))

Organism: Homo sapiens
Source: Harmonizome dataset HMDB Metabolites of Enzymes
Set type: metabolite
Association: protein-metabolite associations by manual literature curation
Measurement: association by literature curation

Genes (34):
PNLIPRP1 CPT2 APOA4 DGAT2 SLC27A1 PNPLA4 APOA5 PNPLA3 P4HB MTTP PNLIP CETP CPT1B LIPF PNLIPRP2 PLB1 APOC3 DGAT1 LPL APOB MOGAT2 LIPG MOGAT3 CD36 MOGAT1
CES1 LIPE CPT1A APOE MGLL LIPC CEL LIPA APOA1

Link: http://www.hmdb.ca/metabolites/HMDB52235
